GO term: methylmalonyl-CoA mutase activity
Species: Escherichia coli K-12
Database: Gene Ontology annotations
Description: Catalysis of the reaction: (R)-methylmalonyl-CoA = succinyl-CoA.
Identifier: GO:0004494
Parent terms: is a intramolecular transferase activity
Aspect: molecular function
Evidence codes: IBA biological aspect of ancestor; IDA direct assay; IEA electronic annotation

Genes annotated directly (1):
- scpA (methylmalonyl-CoA mutase): enables, IDA PMID:10769117; IEA; IBA
